# tail abnormally curved dorsally

Organism: Xenopus tropicalis
Source: Xenbase phenotype annotations

Any abnormal tail that is curved dorsally.

Genes whose perturbation gives this phenotype (12):
- dock7 (dedicator of cytokinesis 7): morpholino injection PMID:17112317
- eed (embryonic ectoderm development): morpholino injection PMID:17112317
- fgfr3 (fibroblast growth factor receptor 3 (achondroplasia, thanatophoric dwarfism)): morpholino injection PMID:17112317
- heatr5b (HEAT repeat containing 5B): morpholino injection PMID:17112317
- neurod2 (neuronal differentiation 2): CRISPR PMID:30323019
- nodal3 (nodal homolog 3, gene 1): morpholino injection PMID:17112317
- pard3b (par-3 family cell polarity regulator beta): morpholino injection PMID:17112317
- pced1a (PC-esterase domain containing 1A): morpholino injection PMID:17112317
- rxrb (retinoid X receptor beta): morpholino injection PMID:17112317
- st13 (ST13, Hsp70 interacting protein): morpholino injection PMID:17112317
- sugt1 (SGT1 homolog, MIS12 kinetochore complex assembly cochaperone): morpholino injection PMID:17112317
- tbx6 (T-box 6): morpholino injection PMID:17112317

Identifier: XPO:0103599
Synonyms: curved dorsal tail
